beta-alanine transport
Bos taurus, Gene Ontology annotations

The directed movement of beta-alanine, 3-aminopropanoic acid, into, out of or within a cell, or between cells, by means of some agent such as a transporter or pore.

Identifier: GO:0001762
Parent terms: is a neutral amino acid transport; is a carboxylic acid transport; is a nitrogen compound transport
Aspect: biological process
Evidence codes: IEA electronic annotation

Genes annotated directly (1):
- SLC6A6 (solute carrier family 6 member 6): involved in, IEA
